Organism: Mus musculus
Source: Gene Ontology annotations
Aspect: molecular function
Evidence codes: IBA biological aspect of ancestor; IDA direct assay; IEA electronic annotation; ISO sequence orthology; ISS sequence or structural similarity

Genes annotated directly (4):
- Cpvl: enables, IEA; IBA
- Ctsa (cathepsin A): enables, IEA; ISS (part of negative regulation of chaperone-mediated autophagy; occurs in lysosomal membrane; has input Lamp2); IBA; ISO
- Prcp (prolylcarboxypeptidase (angiotensinase C)): enables, IEA
- Scpep1: enables, IDA PMID:24586188; IEA; IBA

GO term: serine-type carboxypeptidase activity
Catalysis of the hydrolysis of a single C-terminal amino acid residue from the C-terminus of a polypeptide chain by a catalytic mechanism that involves a catalytic triad consisting of a serine nucleophile that is activated by a proton relay involving an acidic residue (e.g. aspartate or glutamate) and a basic residue (usually histidine).
Identifier: GO:0004185
Synonyms: serine carboxypeptidase activity
Parent terms: is a carboxypeptidase activity; is a serine-type exopeptidase activity
